GTF2E2 (general transcription factor IIE subunit 2)
Homo sapiens, TFLink, small- and large-scale evidence

Targets (303):
CSNK1A1, SOCS1, TXNRD2, H1-3, ANKRD13C, ZSCAN9, DUSP1, UBE3B, H2AC11, ZNF830, EME1, TRIP11, H2AX, COPA, H4C1, MBD6, THRB, MRPL35, BTG1, ZC3HC1, CAP1, TUBA1B, POLR3D, CCNL1, ZNF343,
NDUFAB1, NCSTN, UQCC6, MAML1, IER5, POU2F3, NFYC, RPS20, RPL12, NEK9, PIH1D1, CALM3, MAT2A, AP3S2, TIMM17A, PIGV, RPL38, ANP32E, ADNP, RPL10, EGR1, GEMIN6, TTC4, KLLN, MKRN3,
KLF6, PRKAG1, ENGASE, TYW5, DNAJB4, EIF3G, FTH1, RFX3, GTF3C3, UBE2L3, ROCK2, RBM34, GTF3C5, ARL15, TUBB4B, TMEM69, IARS1, H2BC26, BRK1, SRSF3, BTK, USE1, RACK1, RPS8, C12orf57,
TANK, MRPS18B, TOP3B, BMERB1, MYSM1, MARCKSL1, RPL17, JUNB, SF3B3, PRDX1, CLASRP, RPL36A-HNRNPH2, RHOBTB3, CSKMT, JSRP1, ASH2L, MKRN2, SAV1, PLEKHM3, SLC4A1AP, H2BC4, SRSF2, PDLIM7, H2AC25, PARP2,
H1-2, NR1H3, MPDU1, CSNK1G3, AMD1, EEF1A1, KCTD10, DDIT4, ZNF397, ZSCAN12, ZC3H6, STK17B, AGK, EIF2D, ANAPC5, FUS, EIF3A, NRDC, ATAD2, SMIM30, RPL36A, PHLDA1, COG4, ARHGEF37, CITED2,
TFRC, NR3C1, MTREX, TSC1, HEXIM1, ZNF770, HNRNPH3, ING3, GDF15, RCC1, CSPP1, MARCHF7, DDX54, ATF3, DDIT3, LRSAM1, CCDC80, ACP2, MCL1, INTS5, NSFL1C, RMND5B, BCL2L13, MAF1, ANKRD40,
TMA16, GARS1, SFPQ, TUBGCP3, PTMA, RPS12, DDX6, HNRNPH1, BKGD, CPED1, MYO19, GADD45GIP1, PABPC4, IQCH, HSP90AB1, TMEM128, AUNIP, PIGW, TRAPPC6B, MRPL58, KLHL27, RPLP0, FAM53C, EIF4A1, AGPAT4,
RPL36, DHX29, C5orf24, PCLAF, TNPO3, SFT2D3, POLDIP3, MRPL1, NFAT5, OAZ1, PTEN, ANKRD13C-DT, COPS5, MRPL27, LRP6, RPL4, HERPUD1, GPATCH4, INTS6, H3C1, TRIP4, MAIP1, MFSD11, MYL12A, CCT6B,
PPP1R8, COMT, WDR74, CALM1, ZWILCH, TUBA1C, CLASP1, CPNE1, SRP72, PPP2R1B, ARID1A, MNAT1, REXO4, RBM12, AAGAB, MYLIP, RPS26, MTERF4, PPP1R15A, ANXA1, C11orf24, ARRDC3, H2AC7, COA1, RPS6,
H1-4, AKIRIN2, COPS4, TTI2, PRMT2IP, TYW2, RAB5A, RNF185, H2BC17, RPLP1, PPP1R10, CDC25C, RNF220, BRD2, EFHB, CALM2, RPL41, RPRD2, GLUL, TOB1, ACTG1, TMEM168, GADD45B, AKR1A1, CHEK1,
ST7L, SUPT7L, ERI2, RITA1, BEST1, ACBD6, SRSF7, RPL37, SAR1B, RPL17-C18orf32, CAPZA1, ADARB1, LUC7L2, KAT5, LDLR, ATF6, RPS28, SMARCAD1, TXNIP, CDKAL1, GTPBP2, ORC5, GPBP1L1, NDUFAF1, SKP1,
SLC9A1, VPS25, SHARPIN, ZNF93, GFI1B, ZNF621, MRPL3, RPS9, CDC42, TMEM242, FTL, NDUFA7, H2BC13, ZNF681, AQR, DDX55, SLC3A2, C11orf98, BBS1, FERMT3, UBE2S, GTF2B, SEC22B, SNRPB, TAF1D,
PPP4C, NFKBIZ, REXO5
